# coenzyme A metabolic process

Organism: Homo sapiens
Source: miEAA, miRPathDB GO Biological process mature

microRNAs (1):
hsa-miR-1229-3p
